Spen (spen family transcription repressor)
Mus musculus, TFLink, small-scale evidence

Targets (1):
- Col2a1 (collagen, type II, alpha 1): inferred by curator [TRRUST]; PMID 15778499, 29087512
